Regulon: HB33 binding targets (part 1 of 3)
Species: Arabidopsis thaliana
Database: Plant Cistrome DAP-seq (O'Malley et al. 2016)
Family: ZFHD
Product: homeobox protein 33
GEO sample: GSM1925743
Assay: DAP-seq on native, methylated leaf genomic DNA
Peaks: 20104
Target rule: peak summit from 1,000 bp upstream to 200 bp downstream of the gene start

Genes with a peak near their start (6876):
AT2G10260, CYP79A3P, AT2G35310, AT5G65540, AT2G43850, EMB1135, AT1G14210, NF-YB8, AT1G30860, TBL24, AT1G32660, ARF3, AT4G01960, AT4G31810, AT4G00610, LGT9, TOE2, INT4, A/N-InvB, IRX9-L, M10, AT2G32340, AT1G52070, MEE12, AT4G21060,
AT5G15680, AT1G71980, AT5G53410, AT5G10080, AT2G04300, LSH7, AT1G75717, ENODL12, AT3G22072, GRP9, AT1G07190, UPL7, AT4G18905, NHL3, AT4G27620, HVA22E, AT1G22550, CYCA2;3, AT3G08840, AT1G26799, AT4G18060, AT4G16155, AT4G26980, ROPGEF5, AT4G02550,
AT2G29310, TPPI, AT2G28620, AT4G33610, AT2G36026, ALMT9, AT3G10770, LSU3, AT3G11780, AT2G21390, PA200, AT1G04490, NAI2, AT3G22230, AT2G39130, AT1G52550, TTG1, AT1G12320, NAC2, CAT2, RSH2, AT1G58220, MEE23, AT1G13610, PG1,
ATCSA-1, PRR3, AFP1, AT3G46020, AT3G10580, AT2G01820, AT3G45900, AT4G01985, LRP1, IAA30, AT1G67130, AT5G06280, AT5G36280, AAP8, AT2G28330, ERD7, GSTU13, AT5G59100, AT2G11270, AT5G53600, EML1, LTP4, FIP37, AT1G36960, RBL2,
AT1G26620, AT5G52550, RRP41L, AT2G27710, AT1G80400, AT1G58225, AT1G11200, AT5G51880, AT2G22280, HB-7, AT4G10810, AT1G50730, AT2G17210, AT2G15910, SDH2-2, RKD2, AT3G47348, bHLH39, ML4, AT5G17010, AT1G56060, AT3G28580, AT1G61170, RPS9, SIGF,
AT1G47670, AT5G55580, AT4G10190, AT5G45560, CPK29, PHB2, AT3G45252, CM3, AT2G28660, AT2G33890, AT5G25550, AT2G21187, AT3G26610, AT2G18210, AT2G34185, AT2G35820, AT5G48860, SDE3, ckl12, AT4G21500, AT4G06701, AT5G67340, SRF8, AT4G13840, ATG18H,
EC1.1, PPa4, APRR2, AT1G71070, J8, AT5G09975, AT2G44870, CLE3, SPS1, KICP-02, AT5G43000, CAX11, AT1G75360, POP2, AT4G30680, NIP4;1, EXLB1, BRU6, AT2G02103, APR1, AT3G23255, SCPL12, AT1G33710, AT4G01915, AT3G28660,
CYP78A6, AT4G16850, AT2G14110, UPL4, AT4G22214, AT5G22840, AT4G38650, AT3G55420, AT1G30290, AT5G58530, AT4G17430, PSY, AT3G15960, AT1G05970, AT5G16160, maMYB, VEL1, AT5G41810, AT5G05030, FMO GS-OX2, NDT1, AT3G04920, GLR2, RALFL7, AT4G13030,
MTO3, AT5G63280, AT1G52360, AT3G54080, AT2G42370, AT1G69523, AT4G17850, LHCB3, RGXT1, AT1G04910, AT5G06490, AT2G20380, AT1G01310, AT3G17080, BGLU3, AT5G45210, AT3G43840, AT1G06270, AT1G79740, AT5G64342, AT1G77746, AT1G23030, AT2G19320, AT3G10290, AT3G09930,
AT2G20050, PAR1, PARP2, AT4G22250, AT1G17520, AT3G16850, AT2G26440, GTE7, CYP710A1, RPA70D, AT5G09620, MIR319b, AT3G01345, AT4G32950, AT1G69710, AT3G27870, ADT5, AT5G03050, DGK6, PROT2, AT3G30430, GAE1, AT3G27350, AT2G42470, AT1G77880,
AGL6, AGL72, AT1G76892, UMAMIT30, HON5, AT2G04060, VGDH2, nPAP, NET1C, AT5G23110, AT1G66250, ATK3, AT3G21490, CHX20, AT5G64110, HSL1, AT3G27330, AT4G29620, MAP70-1, AT4G36600, ALDH2B7, FLA10, BGLU28, AT1G54980, AT1G61260,
BZO2H3, OFP14, Hsp89.1, AT3G50020, EBS, SDHAF2, GLR5, AT5G50410, LACS4, AT1G54020, COBL1, WIP3, RALFL16, PRL1, AT5G01800, AT3G52565, AT5G48140, AT3G24420, ALY2, UMAMIT11, AT2G12400, AT1G50910, AT2G16380, RPS18C, AT5G04830,
GAUT1, AT3G13228, GDU2, AT3G26130, AT3G61240, AT1G50020, AT1G66690, AGP1, TET9, AT5G10200, AT1G60783, BAP2, AT3G13310, AT3G05980, AT4G26288, AT1G51160, IQD1, AT2G47880, GolS2, XTH14, POR C, XLG3, AT5G16070, AT4G16765, BPS1,
AT3G11830, MEE56, RVE2, AT1G74460, AT1G06580, TBL14, AT4G24840, AT5G12900, AT4G11030, SWP, AT3G51290, CHX6A, AT5G67640, AT4G18975, GLCAK, ADPG1, AT5G38270, AT1G79870, AT2G31540, QUL2, AT1G52460, IRX9, RR10, LOH2, AT2G17295,
AT1G71110, GRH1, AT5G26622, AT2G40910, DMT2, BCAT3, AT3G09950, NAT8, AT1G12620, FH4, AT3G11860, AT3G07670, MRPL11, AT1G79075, AT1G26930, MYB112, RPN13, AT5G56530, LHCB4.1, AT5G46440, MUTE, AT3G12870, AT5G11470, AT2G43420, AT4G38405,
AT2G39400, QRT1, AT1G66890, AT5G17730, SAR2, HAI2, AT1G52350, AT5G61190, AT1G04430, AT2G41130, AT5G39730, AT1G27210, PSB28, AT3G51400, DOX1, AT4G37022, AT2G23690, AT2G39960, AT4G33150, AT3G16851, VLN4, AT1G16790, AT5G42140, RLK902, ROPGEF11,
AT1G62970, UBA1, AT1G30020, SK14, AT3G57210, ARFC1, AT1G78230, CDC20.3, AT3G47980, STE14A, AT5G45670, EBF2, AT2G36550, AT3G08990, AT5G15560, AT1G74990, AT5G14290, SULTR3;4, RBOH F, AT5G45469, AT4G04760, AT1G78480, AGP14, AT5G06685, FKBP12,
MPK9, PIP1A, AT5G53070, AT1G13195, IPT9, CNGC18, AT5G24460, AtLEA4-1, CLPR4, AT5G05960, AT5G26700, AT1G60460, AT4G01355, RAB7A, AT3G14960, ASG2, AT1G17830, AT5G05640, EIR1, AT2G38480, SIP4, AT3G03570, AT5G24430, RPF1, EOL1,
AT3G17250, AT2G20390, ROC7, SGR2, AT5G47510, AT1G02074, AT5G37590, BTS, AT4G28410, CYP86C1, AT5G24180, AT2G02700, AGD9, AT4G03120, HAM2, MAP65-9, AT1G36310, IAA31, SETH3, AT5G48605, LOS1, AT1G02810, MORF3, AT5G24010, AT1G47730,
AT5G61400, ZW2, GH9B12, AT3G14340, EDF3, AT5G58900, AT5G40645, HRGP1, AT5G42310, AT1G03982, AT5G07230, AtRZ-1b, AT4G29890, AT5G17200, IRX1, AT4G26940, AT3G13560, AT1G24620, AT2G17850, AT4G39610, AT1G13630, AT3G17430, SUC5, MYB56, AT5G50340,
EXLA3, AT4G13690, EXPA6, AT4G27654, XTH33, AT4G39050, AT3G23930, ABCG7, DRNL, BBX29, AT1G23450, AT3G02880, GATL5, PRB1, SS1, FBS4, AT2G30460, AT4G19940, AT1G67210, AT5G59350, WRKY47, AT3G62499, NFU2, VSR4, CRC,
AT1G51990, AT5G01070, AT3G10240, AT5G20885, AT1G73325, AT3G24020, AT4G02733, AT1G05990, AT3G45070, AT4G21870, EMB976, AT5G55220, AT2G11778, AT5G24890, SRS8, AT2G02170, PRK4, SRO1, IAA20, AT3G48210, AT5G24790, RGA1, AT4G14020, MAPKKK21, AT1G64618,
PYD4, AT1G10455, ATAF2, AT1G03610, EXPB2, AT1G03010, AT1G47271, AT2G18010, PTR3, TPR7, AT4G31408, GR, AT3G04850, AT1G47470, AT3G01185, CNBT1, TTL1, DER1, PIP5K1, AT1G44030, AT5G50230, XK-2, AT1G20880, AT2G28920, MIR156d,
AT4G22720, Plsp2A, AT3G63090, AT2G36570, AT3G15260, AT3G57450, AT5G39365, SAD1, IAA9, CAC2, RXF12, TRX5, AT1G75420, AT1G67350, AT3G27340, SARK, AAE7, BRXL4, AT2G31730, RPL18, AT4G14385, UCP5, AT2G38180, AT5G45475, AT1G27000,
SKOR, AT4G17140, iqd2, ADC2, AT5G44680, ATSERAT3;1, NS2, AT3G05610, AT1G53025, AT2G17845, AT1G29470, AT5G36080, DTX35, APEM9, AT5G06050, AGP3, AT3G02890, CYP81D3, AT3G50810, AT4G18570, MAP70-4, cwINV6, AT3G13226, BGLU32, AT2G09388,
AT5G60720, AT4G17720, AT3G24614, NAC041, PROPEP1, AT2G31902, UBA2A, AT2G25185, PDIL1-5, ACBP4, ATM, PP2-A7, GLT1, AT5G45950, AT1G56270, ARI11, GLR2.3, ZAT, AT1G07210, AT4G19770, ATG8F, AT5G59770, AT2G43490, LUL4, STS,
MYB106, ATS, CES, AT1G34770, AT4G27840, AT4G31420, AT2G45590, CYP71B14, AT2G24870, AT5G41470, AT4G12540, CSLC12, AT5G11600, AT1G14230, AT2G04115, AT3G45443, AT5G59240, HK5, AT5G59230, AT4G29310, CYP86A7, AT1G61150, AT1G77580, AT4G29103, AT1G73570,
AT1G01240, AT4G30400, AT1G18850, AT4G19860, MYB60, CYP86A2, AT1G76820, PIRL8, AT5G18130, AT4G29600, STP4, AT1G68400, AT4G13010, TL29, AT4G08485, AGL95, MHX, AT5G23830, AT5G46320, AT5G51080, PTI1-4, EDL2, AT1G30470, CYP715A1, SAP130b,
AT4G16550, AT4G30230, AT3G56270, AT5G03230, AT5G17830, FYD, TDR1, AT5G08505, AT3G63400, AT3G30345, SAMTL, AT1G52990, AT3G46810, AT4G32750, AT1G64190, CID6, AT5G47890, WIN1, AT2G30115, BME3, MAPKKK20, HAT22, AT5G65340, CAT1, ABCG12,
ZIGA4, AT3G01190, AT3G01705, AT1G18090, AT2G45610, AT1G66300, AT3G25150, MYB87, CYP705A19, AT4G16920, LAC7, AT5G05840, AT3G23450, FOLB1, AT4G22630, AT4G19670, AT5G25990, MIR416, AT1G69080, AT3G10060, MAPKKK16, AT5G62560, AT4G21910, AT3G44230, ABCG35,
AT4G38810, AT5G11000, AT5G42350, 4CL8, SDH1-1, AT3G29680, AT1G07450, AtHB23, SLD1, AT3G29970, BNQ3, AT3G21690, NRPB2, MIR846, AT5G25050, MIR775, EXPA2, AT1G35630, DEG14, AT1G60400, SVL2, ERL1, NAC045, ZFWD1, AT4G13990,
EXO70G1, AT1G20970, CRCK3, ARV1, LPPepsilon2, PUM3, AT1G06645, FAR1, Cand7, AT1G48100, SLP2, AT2G01480, AT5G60380, AT5G37520, STP11, AT1G75295, ARA-2, AT5G55960, AT3G05110, CKS, MIR822, FAO3, Tudor1, AT5G06520, AT5G67120,
AT2G22821, SCR, XPB2, AT2G18220, PAS1, AT4G24630, AT2G41670, IPT5, AT4G22110, ORC3, SCRL16, CYP710A3, RUG3, AT5G56220, AT4G28330, AGL71, AT1G19410, AMT1;4, APL2, AT1G73885, AT5G52730, AT1G31440, RALFL21, AT1G02080, AT4G00070,
DGK3, AT3G62097, AT5G16300, SPT16, AT3G59660, TPR1, AT5G38310, NAC083, AT1G43665, TBL15, FUT11, AT2G37530, EDA35, MPK17, AT4G11870, AT3G24670, AT1G21010, AT4G05170, AT5G40680, AT2G15710, AT4G13955, CHX2, SPX4, BETA-VPE, AT4G16470,
AT5G05450, CKX4, SMT1, AT5G07315, TED3, AT2G05830, AT2G17500, AT1G35210, AT1G18382, AT1G76000, AT4G25790, RALFL13, arpc2b, AT4G22090, AT3G30768, ACA11, PRMT6, AT3G20460, AT5G37790, AT4G37520, AT1G12100, COW1, AT3G09020, AT4G17483, AT2G04810,
GRP5, AT3G20030, AT5G38960, AMT1;3, AT4G16745, AT5G18490, FSD2, AT5G04160, AT5G51010, AT1G17345, AT4G00980, RTFL14, CYP72C1, DEL2, AGL26, CSLA14, AT4G18440, ABA4, AT4G29650, TAG1, AT1G60545, AT4G33620, DIR6, AT1G54680, UGE3,
VHA-A1, PAP29, AT1G14730, AT5G41300, AT5G14230, AT1G05520, AT5G23460, CYP79B2, AT1G20550, AT3G13760, AT3G20555, PTF1, AT4G19925, AT5G20840, IBR5, TFIIIA, AT3G11960, AT2G43860, AT1G60913, PEP7, AT1G02475, AT3G07810, WRKY39, AT2G41830, LINC4,
MIR839, PAO2, ATXR5, AT5G37150, TAT3, AT4G03090, AT1G23150, AT4G12530, AT5G26220, PDIL1-4, AT1G74330, AT1G57565, AT3G28270, LAC5, AT2G04680, AGL19, RALFL34, AT1G79300, OTP82, AT1G26330, AT5G14730, AT4G33700, AT5G51960, ARF1, DTX1,
AT5G53205, AT4G03200, AT3G15480, PSKR2, ALDH10A9, LCD, AT1G07750, AT5G26617, AT3G55590, AT1G79910, AT3G27250, AT2G42425, WEE1, AT5G54540, AT1G78450, AT3G21140, TAF4B, AT1G55270, AT3G07950, GA3OX4, AT1G06710, BG1, AT5G16640, AT3G03828, ANNAT8,
AT1G35516, LHT7, SNL6, AT2G45040, AT4G14990, AT1G73430, AT5G41870, CDC45, AT2G39640, DREB2B, GH9B17, AT5G42930, SERAT1;1, AT3G18060, AT4G01910, AT3G10200, AT1G63300, CRF1, RABG1, AT5G63250, WAK1, SUP, SPS2F, SBT4.13, AT5G36260,
AT1G31240, LCR50, AT2G20720, CLE18, AT5G65660, TBP2, AT3G46470, AT1G51230, AT3G55170, AT2G03010, AT4G29630, AT2G39870, AT1G35250, AT3G19663, BGAL7, AT2G44600, AT3G45630, AT3G03970, AT3G22270, NPY2, AT3G01740, AT4G15061, AT5G03445, AT2G25190, DHDPS2,
AT4G24340, AT3G61960, CPR1, MIR167c, AT2G36560, AT4G33120, MPK20, AT1G04090, AT2G33200, AT5G18550, CNGC1, AT3G19660, OZF2, CYC3B, AT2G30985, TPS8, AT3G07400, AT1G68180, AT5G37280, ATCHR12, CRK25, ARA4, MYB36, AT4G12140, GRF11,
LUL1, AT1G47920, AT4G25940, AT1G70100, AT1G57700, CXE16, AT2G24040, AT4G32610, AT2G12905, AT1G14048, AT5G44250, GSL12, SCO1, AT5G21030, SEX4, AT3G46890, GSTU19, RWA2, AT4G37235, PAP23, AT3G27110, AT5G43830, AT5G16375, AT1G13130, AT3G48420,
AT5G45780, AT3G44120, PCK1, AT4G14000, AT1G16630, AT3G53940, NFD4, AT3G11300, AT3G04040, AT3G03852, AT1G55690, AT1G20967, AT3G02290, AT4G15150, AT5G53100, AT1G34380, AT1G49980, AT5G51812, RTFL20, AT5G04170, MPPBETA, AT5G16120, CDC48, AT3G03030, c-NAD-MDH2,
AT3G05260, AT4G29680, AT4G23895, PP2A-1, AT3G05990, AT3G20150, WAVH2, NUA, FLA2, SUV2, AT5G11770, OEP37, AT1G49330, AT4G23870, AT2G46360, IAA7, AT1G27120, AT1G50290, BSK3, HSFB3, AT3G57890, AT2G40120, AGP13, AT3G53400, AT2G37130,
AT1G79160, AT5G48740, IQD5, CLE19, AT5G24830, AT3G23175, AT5G57610, PGM3, AT5G10980, AT5G25430, AT1G21520, AT1G53290, AN3, CIPK23, AT3G25950, U3B, AT3G04485, AT5G50830, PATL2, AGT2, AT5G23212, AT1G09440, RPL12-A, AXS1, AT5G15260,
AT5G08510, AT5G57910, AT2G47330, AT3G21080, AT2G31810, AT4G21366, PUB43, AT1G33612, NADP-ME2, DA1, GATA27, SNOR111, BGLU21, AT1G64140, AT1G27610, SS3, TBL42, AT5G52901, SCL30A, HA11, AT4G30330, GolS3, AT4G14350, MPPalpha, AT1G25320,
AT1G80320, AT5G62350, AT1G23390, AT3G26440, CPK30, AIR3, JAZ3, AT3G13980, AT3G27270, AT1G53541, AT1G72700, AT3G04190, AT5G07710, AT4G18340, AT3G28200, AT5G56400, AT1G27620, ATBCAT-5, AT2G32240, AT4G10895, FH6, AT5G38350, AT3G17060, RER1B, SCO3,
AT4G30910, USP, SEN1, AT5G10050, AT3G01950, MKS1, AT2G30925, emb2184, AT5G32619, AT5G42146, AT2G43500, AT5G42680, AT2G33175, AT5G50840, AT5G18500, AT2G25500, AT3G62270, AT5G02850, AT3G05860, AT2G02720, GAUT6, AT2G03300, AT1G12390, AT4G19920, Tic20-IV,
AT3G05193, AT1G51130, CXE18, ANN6, AT2G31990, VPS24.1, PAP26, AT5G64120, AT3G44935, AT3G50340, AT5G40710, AT3G59680, MRB1, AT3G46600, AT5G63260, AT5G43190, AT4G15270, AT1G54240, DUF6, AT3G03560, COBL5, AT3G06460, AT1G69252, AtIPCS1, AT1G56630,
RSH3, AT2G02960, AT1G15772, AGL46, AT1G20735, LUG, AT4G01280, AT5G38200, AT5G38730, AT4G26810, ECP63, AT2G17590, AT5G41620, TSB2, GASA2, AT1G27220, AT1G10650, AT4G11020, AT1G06090, AT5G07030, SHA1, AT3G62730, AT3G21770, AT3G23200, AT4G33110,
AKR4C8, SUVR4, AT5G51510, AT3G29630, AT1G47380, 5PTASE11, AT1G30660, AT5G52500, DHAR2, AT5G64910, AT5G41140, AT2G23020, PRX52, AT1G15940, AT4G19500, bHLH38, AT5G17720, SHP2, WRKY12, AT1G37113, AT3G27240, AT5G02230, AT5G26770, AT1G77682, CBL3,
AT3G44180, SNRK2.5, XTH8, CYCP4;3, AT5G51520, AT4G12060, AT4G35510, TBL10, AT4G04745, AT3G07010, AT2G33850, AT2G29040, PUP4, CYP97B3, PRA1.B2, HGL1, AT5G64460, ACHT1, AT3G06330, AT3G32040, VDAC5, AT4G00750, EC1.5, YUC5, WRKY53,
AT5G15610, AT1G27030, AT1G53210, AT1G09040, AT1G75090, AT3G50620, emb2739, AT5G67620, LSU1, AT3G45680, PVA12, AT3G19440, AT5G49250, TXR1, RPSAb, AT5G57000, MLP34, AT1G61688, MAKR2, NLP7, bZIP23, AT1G66420, AT2G21930, AT1G03590, AT5G43403,
AT1G29090, AT5G23903, AT3G07230, AT5G03995, AT1G05270, TBL6, AT4G00300, AT4G03115, AT1G35340, AIRP2, PEPR2, PKT3, PEN1, AT1G71140, AT1G22540, RWA4, AT4G23000, LHY, AT5G51770, AT5G11310, AT5G66370, AT5G37920, AT3G19010, PDIL1-2, AT5G17700,
AT5G51740, EMB1674, AT1G66490, SCPL27, XTH11, CYP81K2, AT5G11700, NEK1, VIP5, AT5G63710, AT3G28870, SGR5, GATL10, RKD3, TTL4, AT3G07600, AT2G30615, HDG11, GATA11, PERK12, AT4G11900, AT2G23230, AT1G76830, AT2G05160, AT3G42560,
AT1G34220, AT4G31740, AT2G44760, DEG16, MYB1, AT5G17847, AT1G11920, hemb2, AT5G04730, BMY3, SPL2, AT5G13660, AT5G04440, AT2G35290, AT5G15080, TOC1, AT3G25610, AT3G46280, AT3G63390, AT5G27220, AT1G67590, AT1G27850, SSI2, AFP3, AT4G34560,
AT5G39010, UGD1, EDA5, EGY1, AT1G23710, AT5G43520, AT2G31271, AT2G37670, AT5G58520, AT1G51840, WRKY41, AT1G49790, EMB3011, ZIP7, NF-YC6, ORP1B, AT5G44730, CIPK8, AT3G26720, AT4G28350, AT3G57030, MIR406, AAE5, LYK3, AT1G64840,
CRK, AT2G27800, SUC9, AT4G02750, SUN1, PDK1, AXR3, CLE12, BPM2, AT1G77940, HR1, AT5G53140, AT1G61200, GH9B5, SHM4, AT2G30230, GPAT4, AT5G10620, LACS3, AT1G12030, AT2G43445, AT2G25790, AT3G62050, AT2G44500, UVR3,
AT3G55870, AT2G30090, AT1G54720, EDE1, AT2G03780, ARFA1E, AT5G43535, AT4G08025, AT2G31425, VSR6, AT1G11112, AT3G55580, TSD2, AT1G12570, YUC7, AT3G23180, AT5G51340, AT2G46050, AT3G55860, AT3G04930, MIR166a, AT3G22180, AT3G13370, AT1G21730, ZIFL2,
AT3G12930, LUP1, AT5G14560, AT4G37080, AT4G32920, AT4G32470, AT2G36290, AT5G57747, AT4G26055, AT1G75810, AT2G01970, PLDEPSILON, CSLB06, AT3G05920, AT3G47170, AT4G33890, AT5G54660, AT1G59725, AT5G64250, AT1G49580, FDM2, ROPGEF10, AT1G16520, LSH2, GSL8,
AT5G60964, AT2G19410, AT3G58270, AT3G50123, MYB58, AT3G11880, AT4G13550, AT4G02485, YSL7, AT5G08440, GH9A1, AT2G24580, AT1G61230, AT1G31780, AT2G02610, TBL34, PCN, ESB1, AT5G61450, AT1G17080, CYP82C3, UBC35, ERF1, MIR405d, SAHH2,
AT4G25780, AT3G58880, AT4G31930, AT1G12730, BBX27, AT1G11700, AT3G14280, AT5G06980, AT2G28960, AT5G07400, AT2G26360, LCR38, TRM21, AT1G78030, AT2G25310, AT3G07425, AT4G25400, ZFHD1, AT5G27980, AT5G57300, SCP2, AT3G26050, AT3G16840, CBSX5, URO,
AT4G02120, AT3G57420, ABCC14, LCR23, AT4G32760, AT1G20795, ERS2, CHR11, AT1G03810, AT2G21760, AT5G19540, AT3G10195, AGO9, NUC, MYB4, AT1G45332, AT5G62890, AT1G30670, STY46, AT2G39865, AT3G21100, AT3G61480, AT2G25770, AT1G62870, AT1G77460,
RHB1A, ORG1, ROPGEF4, HXK2, CLE2, RHD4, AT3G11800, AT4G30060, LOG8, SS2, AT1G06070, AT5G37740, AT3G14140, BOP1, AT3G25750, AT1G53950, NTL8, LAC6, EMB1873, AT2G28490, AT5G54150, TBL43, AT1G60525, AT4G14300, CSLC6,
CYP714A2, UMAMIT34, MLO9, AT3G12830, AT3G42800, NAKR2, ROPGEF1, ATPMEPCRC, ARSK1, AT4G27595, AUF2, AT1G35290, PYL1, AT4G37020, AT1G22510, EC1.3, AT5G04840, SHW1, AT1G13780, AT2G10930, AT3G11405, bZIP7, AT4G36945, AT5G16740, AT5G19420,
AT3G29140, AT1G70960, NPGR2, TRM10, ELP1, AT3G11930, SCRL26, sks13, UF3GT, AT1G27213, AT2G30810, AT4G23350, CYP718, AT2G47150, AT3G59750, AT2G34320, AT3G51690, LSF1, AT3G44710, UBC3, FAR7, PUX4, AT5G35695, ACA.l, MTHFR2,
AT1G04171, AT4G10520, AT5G52150, GBSS1, LGT8, AT3G42780, AT1G49290, AT4G35030, AT3G30160, bZIP70, GAUT15, AT5G38378, AT3G22810, AT2G38510, AT4G36560, AT3G47342, AT3G22850, CMT2, AT2G17972, AT1G62730, PSK3, CSTF77, AT3G59170, CKX2, IRX15,
MLO11, AT3G26910, AT5G16680, VPS11, AT1G73320, AT5G63640, AT3G44190, MKK2, AT5G44375, AT1G49730, SDP6, MPK6, AT5G41460, PFK6, HA1, AT5G58540, AT3G15536, IBM1, ABCB23, AT5G20310, HTA13, ENP, AT5G59020, AT5G26717, AT2G05765,
COPT1, AT1G75550, Hop2, AT2G37540, SUS6, AT5G40595, KUP6, AT5G43020, AT1G10657, AT3G62070, NAP12, AT1G56050, AT1G22403, RNS1, AT2G35430, cdc2cAt, HA9, PTB3, AT1G05320, CRCK2, AT2G27320, NEK2, AT5G08315, AT5G47310, AT1G67148,
CRY3, VHA-A2, ARI5, AGL42, AT3G30370, AT3G20510, AT3G04980, AMY3, AT4G20820, AT5G26810, AT5G27920, AT4G10603, AT5G44350, AT2G36780, KT2/3, RBOHA, AT1G44760, OTP51, AT4G37225, AT1G30790, AT2G40520, AT1G03020, AT2G42910, AT3G13650, AT5G48175,
AT1G70570, DIM1A, AT1G15400, AT2G11851, TIFY10B, AT2G21188, MIR399a, AT1G61065, AT3G45840, AT2G03320, AT1G77660, NAPRT1, MBD6, AT1G76050, TUA3, AT2G30380, PHT4;6, PROPEP4, ATN1, AT5G03510, FLA13, ABCC12, PMT6, AT5G25040, AT1G60010,
AT1G76620, UBC1, AT5G23550, AT2G10975, AT1G80850, AT3G15605, WAKL1, GAE6, AT5G11910, AT4G05630, AT4G10450, AT5G38790, AT2G28460, AT5G35526, AT3G29010, AT3G15115, NF-YC8, NIP7;1, AT3G10185, AT1G06135, AT3G13335, AT2G46930, ABCF2, ACA9, LP1,
MYB54, HDG2, SEH, AT5G24000, AT5G49990, NHL8, AT1G02070, AT5G66658, AT5G65590, AT5G64505, AT1G61660, AT1G02650, AT5G52530, BSL1, AT1G57780, EMB1968, AT5G03850, AT3G53190, AT3G06600, MTM2, AT3G59910, AT5G10070, AT5G26730, EDA8, AT1G54775,
UTR1, AT1G28135, ZAC, SWN, AT1G28400, AT3G10815, ACS7, CYP79C1, PARP1, MPK19, AT2G24310, AT1G77770, PAN, BZS1, AT1G53420, NAM, AT2G01540, AT2G37840, AT1G76350, CYP78A8, MAPR2, AT3G07450, AT2G32560, AT2G37520, AT4G38860,
AT3G54290, HAI1, EDA39, AT1G71528, AT3G60897, AT4G19180, AT3G23350, ADAP, BUB3.2, AT5G19210, GSTU5, AT1G33780, PIP5K2, KP1, AT1G65342, AT5G41180, RALFL31, AT3G53075, AT2G22160, AT4G11910, AT5G10800, AT1G05370, AT4G11175, AT5G04500, AT1G50580,
AT2G34655, AT5G08310, AT5G54370, AT3G59730, AT2G43240, AT5G59110, AT4G10030, HAT2, AT3G54780, AT1G79390, AT2G28570, AT2G18940, AT5G43260, AT3G59670, PTP1, AT1G75370, SCRL15, AT3G53670, WAG1, AT1G08180, NHD1, AT1G69550, AT4G17453, AT5G27510, AT4G29590,
AT2G29452, RIC4, AT1G14240, MIR159c, AT2G35580, AT1G33950, RTL1, AT1G67640, PP2-B11, ISU1, AT4G29790, AT2G39851, AT3G13510, AT3G62350, AT5G44000, AT1G30280, FER4, AT5G18980, AT2G06090, BHLH101, AT4G28670, PHS1, AT5G40470, AT2G25409, AT1G62421,
AT1G24530, AT5G55660, AT1G28190, BGLU22, CSLA11, AT5G39850, AT2G22905, AT5G10290, NPG1, AT4G20450, SNL4, AT5G01881, RBK2, RLP34, AT2G22802, AT5G18160, AT2G22805, AT3G16080, AT4G29780, THY-2, AT4G01245, AT5G52930, AT2G32130, TPK4, AT5G35735,
NDR1, TIF3C2, AT2G34890, SERAT2;1, GLX2-4, PUM18, CYSD2, SOG1, AGL49, AUG3, AT5G62370, AT5G42660, AT4G18580, AT1G53400, RPS11-BETA, AT1G43000, WRKY65, AT4G23860, UGT78D1, AT5G51000, EDA18, NAC044, BGLU45, PAP15, AT5G12350,
AT1G61960, AT3G26860, SK21, AT3G15980, CYP94B1, AT5G39000, AT5G12950, ZF2, AT5G54200, AT5G27440, AT1G02290, AT3G04750, AT4G24200, SAP, DIR1, AT1G61310, AT2G21110, MCM5, AT5G56200, GPP1, AT1G65900, AT5G26840, AT3G09405, AT3G03550, AT5G10020,
GUS2, AT1G21660, La1, PS1, GSTU18, AT5G42895, PROPEP2, AT5G48630, AT2G30120, AT1G61760, AT5G11220, AT4G20880, NTMC2T2.1, LETM2, AT3G60750, AT2G40070, AT1G16860, AT1G18871, SWEET6, AT3G57200, AT5G16040, LIG6, AT5G47020, AT2G01560, AT5G41770,
AT1G75600, FMO GS-OX1, AT1G22040, CBL7, AT4G00200, GN, AT1G36390, RBP47C, AVA-P2, AT5G25970, AT2G28401, AT1G66720, ADF1, AT3G01961, AT5G51560, AT4G34600, MYB30, CLA1, AT1G02670, PPC3, AT5G44690, AT5G24050, AT1G43580, OLEO4, CHL,
AT2G26200, AT2G42885, AT5G38300, AT3G15080, ABCB4, AT3G49960, AT3G59370, AT4G25070, AT4G26385, STY1, AT2G47670, AT3G02125, AT1G10652, AT5G25950, RWA1, AT1G55045, AT1G73480, AT1G23037, VTC2, AT5G07960, AT1G60750, DHNAT2, AT3G06410, GRL, AT3G43410,
AT5G09755, AP19, SON1, MIR823, SRS5, AT3G19895, TAP38, TRZ4, AT2G27650, RD20, AT1G52325, PUM15, MAKR4, AT5G12100, AT4G16195, AT5G10990, MYC4, AT5G46190, NHX1, FQR1, AT2G24945, AT1G13990, RABH1c, LCR26, AT1G73660,
AT5G40700, AT3G61770, CML43, AT5G07360, WRI1, LAZ5, TIM, AT5G65533, AT4G22870, AT2G33793, AT1G42430, AT5G22700, AT3G48237, LCR34, AT1G24480, PUM13, AT3G28958, MAP18, AT4G09060, AT3G18230, AT2G43320, DGL1, AT5G12220, AT5G03705, AT5G15740,
AT4G24760, AT4G02370, AT5G27280, AT1G19340, AT3G20350, AT5G59790, AT3G16650, AT5G40020, AT4G36610, PUB15, AT1G24130, AT1G78460, ATML1, AT4G18425, IBR3, AT1G76810, AT3G45850, AT3G45710, AT4G35530, GSH2, FUS9, AT1G73740, AT1G62780, AAE16, LAG13,
AT3G48760, AT1G68710, AT4G21895, RABH1d, MDHAR, AT1G31530, AT4G25210, DGR2, AT2G03250, GT2, SWEET8, CRF5, ARF17, AT1G75000, AT2G32550, CAM4, AT3G57280, AT1G21610, AT3G61420, MKP2, AT5G42330, RBL5, AT2G36930, LEA3, AT5G15010,
ENODL10, GSTT1, AT1G59790, AT5G45990, AT4G29640, AT1G70250, AT4G01180, SKS6, AT2G26680, AT1G21990, PHV, PP5.2, AT5G11020, AT5G52020, SIS3, RHS18, SULTR4;1, AT5G56350, AT3G47020, RLK, GASA5, AT3G58130, MIR167a, AT4G04790, PTR5,
AT5G63290, RCF3, AT1G61900, FLC, AT2G40560, AT1G52050, AT2G47050, AT4G36970, AT2G34355, AT1G16515, AT3G55720, AT5G63150, SIP2;1, ROPGAP3, bZIP75, FMO GS-OX5, AT2G36325, PME1, AT2G25737, AT4G05553, AT4G13320, AT1G31050, RMA1, AT1G62240, CALS1,
AT3G55430, AT1G21930, AT3G55760, CHR5, AT1G72780, AT2G47120, MIOX1, AT4G29250, CYSC1, AT1G79970, AT2G36571, AT4G13730, AFB5, AT3G46420, SDG4, AT3G22160, UGT72E2, AT4G26190, ATXR2, AT3G17560, AT1G30300, AT1G74300, AT5G40275, AT1G17410, AT5G35100,
AT3G51700, PAB3, SOB3, AT3G27480, CYP97A3, HTA6, AT5G28470, AT3G59470, AT2G32750, AT1G11670, CYP707A2, AT4G39345, AT2G22880, AT4G27480, AT1G15490, AT4G39195, ABCC9, FLS5, PUP6, AT5G07152, AT4G18335, AT1G29620, AT1G60080, LAC8, CDC25
